Organism: Homo sapiens
Source: MSigDB 2026.2.Hs, GO biological process

Members (468):
ABCA1, ABCG5, ABCG8, ABRAXAS2, ACACB, ACAT1, ACSL1, ADCY3, ADSL, AFM, AFP, AGL, AGRP, AKR1C3, ALAD, ALAS1, ALB, ALDH1A2, ALPL, AMBRA1, AMELX, APAF1, APOE, APPL2, AQP3,
ARSB, ASCL1, ASNS, ASS1, ATF2, ATF3, ATF4, ATG14, ATG5, ATG7, ATM, ATXN3, AXIN1, BABAM1, BABAM2, BBS2, BBS4, BCAS3, BCHE, BCKDHB, BCL10, BECN1, BECN2, BGLAP, BHLHA15,
BMP7, BMP8A, BMPR2, BNIP1, BNIP3, BRCC3, CAD, CARTPT, CASR, CASTOR1, CAT, CAV1, CBL, CBS, CCL28, CCND1, CD4, CD68, CDKN1A, CDKN2B, CDKN2D, CDON, CHEK2, CHKA, CHRNA3,
CHRNB4, CHSY1, CIDEB, CLEC16A, CNTN2, COL1A1, COX4I1, CPEB4, CPS1, CPT1A, CREBBP, CSH1, CSH2, CSHL1, CSNK1A1, CXCL10, CYBA, CYBB, CYP1A1, CYP24A1, CYP26A1, CYP26B1, CYP27B1, CYP8B1, DDIT3,
DELE1, DEPDC5, DGAT2, DNMT3A, DRAM1, EEF2, EHMT2, EIF2A, EIF2AK1, EIF2AK2, EIF2AK3, EIF2AK4, EIF2S1, EIF4G1, ELAPOR1, ENSA, ENSG00000274276, EP300, EPO, F5, F7, FADS1, FAM107A, FAS, FASN,
FBN1, FBP1, FES, FGF23, FIS1, FLCN, FNIP1, FOLR1, FOLR2, FOLR3, FOS, FOXK1, FOXK2, FOXO1, FOXO3, FOXO3B, FOXO4, G6PC1, G6PD, GABARAP, GABARAPL1, GABARAPL2, GABARAPL3, GALP, GAS2L1,
GAS6, GAST, GATA4, GBA1, GC, GCGR, GCLC, GCLM, GCN1, GDAP1, GDF15, GFRAL, GH1, GH2, GHR, GHRH, GHRL, GHSR, GIP, GIPR, GNAI2, GPR155, GPR45, GPX1, GRIA1,
GSTP1, GUCA2B, H6PD, HAL, HCRT, HFE, HLCS, HMGCS2, HNRNPA1, HRK, HSD11B2, HSP90AA1, HSPA5, HSPA8, HSPA9, HTR2C, HTR4, IFI16, IGFBP2, IL15RA, IMPACT, INHBA, INHBB, ITFG2, ITGA2,
JMY, KANK2, KAT2A, KAT5, KCNB1, KICS2, KL, KLF10, KPTN, KRT20, KYNU, LAMP2, LAMTOR1, LAMTOR2, LAMTOR3, LAMTOR4, LAMTOR5, LARP1, LARS1, LCN2, LDLR, LEP, LIPG, LPL, LRAT,
LRP11, LRRK2, LTA, MAP1B, MAP1LC3A, MAP1LC3B, MAP1LC3B2, MAP1LC3C, MAP3K5, MAPK1, MAPK3, MAPK8, MAPKAP1, MAT2A, MBD1, MBD2, MBD3, MC4R, MCU, MDM2, MEAK7, METTL14, MFSD2A, MGRN1, MICU1,
MIOS, MIR125B1, MKKS, MLST8, MLYCD, MN1, MPO, MTHFR, MTMR3, MTOR, MYBBP1A, NCOA1, NCOA3, NENF, NFE2L2, NFKBIZ, NOD2, NPFF, NPPC, NPRL2, NPRL3, NPY, NR1H2, NR1H4, NTRK1,
NTSR1, NUAK2, NUPR2, OGT, OMA1, OTC, OTUD3, OXCT1, OXT, PAGE4, PAK1, PAK2, PAK3, PAK4, PAK5, PAK6, PCK1, PCK2, PCSK9, PDK2, PDK4, PDX1, PENK, PEX2, PHEX,
PICK1, PIK3C3, PIK3R4, PIM1, PKLR, PLD1, PLEC, PLIN2, PLIN3, PMAIP1, POMC, POR, POSTN, PPARA, PPARD, PPARG, PPARGC1A, PPM1D, PRKAA1, PRKAA2, PRKAB1, PRKAB2, PRKAG1, PRKAG2, PRKAG3,
PRKCG, PRKCH, PRKD1, PRL, PRMT1, PROX1, PRR5, PSENEN, PSPH, PTER, PTH, PTPN1, RARA, RARRES2, RASAL2, RHEB, RICTOR, RIPOR1, RNF152, RNF167, RPS6KB1, RPTOR, RRAGA, RRAGB, RRAGC,
RRAGD, RRP8, RXRA, RYR2, SAMTOR, SAR1A, SAR1B, SCAP, SCT, SCTR, SEC13, SEC22B, SEH1L, SESN1, SESN2, SESN3, SFRP1, SFRP2, SGIP1, SH3GLB1, SHMT2, SIRT1, SIRT2, SIRT5, SLC10A1,
SLC16A1, SLC22A4, SLC27A4, SLC34A1, SLC38A2, SLC6A19, SLC6A4, SLC7A5, SMDT1, SNAI2, SNAP29, SNAP47, SNW1, SOD1, SOD2, SORL1, SP1, SP7, SPP1, SPX, SRD5A1, SRD5A2, SREBF1, SREBF2, SRF,
SRSF2, SST, SSTR1, STC1, STC2, STK11, STK24, STK26, STK39, STX17, STX4, SUV39H1, SZT2, TBC1D5, TBC1D7, TBL2, TBXA2R, TFAM, TFEB, TFRC, TGFB1, TNF, TNFRSF11A, TP53, TPCN2,
TRIM25, TRIM32, TRPA1, TRPV4, TSC1, TSC2, TSPO, TTC5, TULP3, TYR, UCN, UCN2, UCN3, UCP1, UCP2, UCP3, ULK1, ULK2, ULK3, UPP1, USF1, VAMP7, VAMP8, VCAM1, VDR,
VPS41, WDR24, WDR45, WDR45B, WDR59, WIPI1, WIPI2, WNK4, WNT11, WRN, XBP1, YARS1, YME1L1, YWHAG, YWHAZ, ZC3H12A, ZFP36, ZFYVE1

Gene set: GOBP_RESPONSE_TO_NUTRIENT_LEVELS
response to nutrient levels
Exact source: GO:0031667
